Organism: Sus scrofa
Source: Gene Ontology annotations
Aspect: cellular component
Evidence codes: IBA biological aspect of ancestor; IEA electronic annotation

Genes annotated directly (2):
- A0A8W4F8N9: part of, IEA
- LOC100513346: part of, IBA; IEA

Genes annotated directly: part of, IBA (6):
- A0A287AD92
- DNAJC15 (DnaJ heat shock protein family (Hsp40) member C15)
- DNAJC19 (DnaJ heat shock protein family (Hsp40) member C19)
- GRPEL2 (GrpE like 2, mitochondrial)
- I3LDV8
- TIMM44 (translocase of inner mitochondrial membrane 44)

GO term: PAM complex, Tim23 associated import motor
Protein complex located on the matrix side of the mitochondrial inner membrane and associated with the TIM23 mitochondrial import inner membrane translocase complex (GO:0005744); ATPase motor activity to drive import of proteins into the mitochondrial matrix.
Identifier: GO:0001405
Synonyms: mitochondrial import motor; PAM complex; pre-sequence translocase-associated import motor; presequence translocase-associated import motor
Parent terms: is a inner mitochondrial membrane protein complex; part of TIM23 mitochondrial import inner membrane translocase complex; part of mitochondrial matrix
